# EGF domain, merozoite surface protein 1-like

Organism: Homo sapiens
Source: Harmonizome dataset InterPro Predicted Protein Domain Annotations
Set type: protein domain
Association: protein-protein domain associations by sequence similarity to domain signatures
Measurement: association by computational motif search

Genes (10):
THBS2, STAB2, NID1, UMOD, NELL1, STAB1, CUBN, SCUBE1, SCUBE3, NID2

Link: https://www.ebi.ac.uk/interpro/entry/IPR024731
